Relations of Homo sapiens C1GALT1 in curated interaction databases, through Pathway Commons

C1GALT1 interacts with ANKS6 (BioGRID) [PMID 32296183]; ARL13B (BioGRID) [PMID 32296183]; C1GALT1C1 (IntAct/BioGRID) [PMID 18695044, 21496458]; CCL3 (BioGRID) [PMID 33961781]; CD27 (IntAct/BioGRID) [PMID 26186194, 28514442, 33961781]; CD79A (BioGRID) [PMID 32296183]; CHRNB2 (BioGRID) [PMID 33961781]; CPLX4 (BioGRID) [PMID 32296183]; CRP (IntAct/BioGRID) [PMID 28514442]; CSPG5 (BioGRID) [PMID 33961781]; CX3CL1 (BioGRID) [PMID 33961781]; DPEP1 (IntAct/BioGRID) [PMID 28514442, 33961781]; ELOVL4 (BioGRID) [PMID 32296183]; FAM209A (BioGRID) [PMID 32296183]; FAM210B (BioGRID) [PMID 32296183]; GJA8 (BioGRID) [PMID 32296183]; GJB1 (BioGRID) [PMID 32296183]; GJB5 (BioGRID) [PMID 32296183]; GOLPH3 (BioGRID) [PMID 34473204]; GOLPH3L (BioGRID) [PMID 34473204]; GPR101 (BioGRID) [PMID 32296183]; GPR151 (BioGRID) [PMID 32296183]; GPR42 (BioGRID) [PMID 32296183]; GPRC5D (BioGRID) [PMID 32296183]; GPX8 (BioGRID) [PMID 32296183].
C1GALT1 interacts with HPN (BioGRID) [PMID 33961781]; HSP90B1 (IntAct/BioGRID) [PMID 30021884]; LEPROT (BioGRID) [PMID 32296183]; LEUTX (BioGRID) [PMID 32296183]; LHFPL5 (BioGRID) [PMID 32296183]; LRRC15 (IntAct/BioGRID) [PMID 28514442, 33961781]; MUC1 (BioGRID) [PMID 32296183]; NPPB (BioGRID) [PMID 33961781]; NTRK3 (IntAct/BioGRID) [PMID 28514442]; PIGP (BioGRID) [PMID 32296183]; RETREG3 (BioGRID) [PMID 32296183]; SLC14A1 (BioGRID) [PMID 32296183]; SLC1A1 (BioGRID) [PMID 32296183]; SLC7A14 (BioGRID) [PMID 32296183]; ST14 (BioGRID) [PMID 33961781]; STX1A (BioGRID) [PMID 32296183]; TGOLN2 (BioGRID) [PMID 35696571]; TMEM14B (BioGRID) [PMID 32296183]; TMEM237 (BioGRID) [PMID 32296183]; TMEM52B (BioGRID) [PMID 32296183]; TMPRSS13 (BioGRID) [PMID 33961781]; XRN1 (BioGRID) [PMID 15231747].